Regulator: VHL (von Hippel-Lindau tumor suppressor)
Species: Homo sapiens
Database: RegNetwork

Targets (20):
CCND1, COL4A2, NMU, IGF1R, BHLHE40, ANGPT2, VEGFA, TCF4, TP53, TFRC, CXCR4, CDKN1C, HIF1A, CA9, AR, CDKN1B, CA12, DAB2, KLF10, SPARC
